Vaccinia virus Ankara Major EEV envelope protein
Homo sapiens, Enrichr library Virus-Host PPI P-HIPSTer 2020

Set type: human proteins that interact, or are predicted to interact, with a virus or viral protein
Resource: http://phipster.org/

Genes (24):
SFN, ELAVL1, STAT1, SIRT1, PSMD4, NDUFA9, YWHAG, BRCA1, YWHAB, PAICS, APP, STAT3, SUMO2, SRC, BAG3, YWHAQ, GRB2, FN1, YWHAE, CSNK2A1, YWHAZ, YWHAH, EGFR, B2M
